cytoskeletonassociated
Homo sapiens, Harmonizome dataset GeneRIF Biological Term Annotations

Set type: biological term
Association: gene-biological term associations from literature-supported statements describing functions of genes
Measurement: association by literature curation

Genes (11):
CKAP4 CYLD DCTN1 GPHN IKBKG ITPRID2 NEDD4 PPA1 SEPTIN11 TGM1 TM4SF1
